Organism: Homo sapiens
Source: Alliance of Genome Resources disease annotations
Evidence codes: IAGP association of genotype and phenotype

Associated genes (1):
- IL36RN (interleukin 36 receptor antagonist): implicated, IAGP

Disease: pustular psoriasis 14
A psoriasis characterized by sudden, repeated episodes of high-grade fever, generalized rash, and disseminated pustules, with hyperleukocytosis and elevated serum levels of C-reactive protein that has material basis in homozygous or compound heterozygous mutation in the IL36RN gene on chromosome 2q14.
Identifier: DOID:0080474
Synonyms: acrodermatitis continua of Hallopeau; ACRODERMATITIS CONTINUA SUPPURATIVA OF HALLOPEAU; acute generalised pustular psoriasis; deficiency of IL-36R antagonist; deficiency of the interleukin-36 receptor antagonist; DITRA
Parent terms: is a psoriasis
